# Neuroactive ligand-receptor interaction

Organism: Homo sapiens
Source: miEAA, miRPathDB KEGG mature

microRNAs (5):
hsa-miR-1247-5p, hsa-miR-125b-1-3p, hsa-miR-1263, hsa-miR-3927-5p, hsa-miR-4787-3p
